Transcription factor: ZSCAN26 (zinc finger and SCAN domain containing 26)
Species: Homo sapiens
Database: ChEA3 tissue library, pancreas
Content: genes co-expressed with the factor in samples of this tissue

Co-expressed genes (300):
LNP1, ZNF420, CRIPT, STX17, COPS4, RRAGB, ZBED8L, KBTBD7, SLX4IP, AASDH, UMAD1, IMMP2L, ACOT13, MRPL1, NDUFAF4, RCHY1, RBBP5, CDC26, ZNF271P, ATG4C, RAB28, GIN1, GLRB, PRPSAP2, ZNF2,
TXNL1, MTNAP1, STX8, BLOC1S5, PIGF, EMC2, STMP1, UFSP2, TBC1D19, CBR4, ZNF181, CWC27, CRBN, INIP, KLHL8, C2orf42, ZSCAN16, VDAC3, AMZ2, RNF8, TRMT1L, PPIL4, TMEM60, UBA3, RBM48,
MED7, ZNF112, CCDC28A, TMLHE, FAM114A2, SMIM30, LAMTOR3, NAA35, AUH, CHCHD7, C2orf76, ABRACL, DPH3, CHEK2P5, PDCD10, DYNC2LI1, CHMP5, PPP2R3C, ZNF17, ZNF232, THAP1, TM2D2, ANKRD46, THNSL1, ECI2,
SNRPD3, EIF4E2, SKP1, ZSCAN9, PEX3, METTL18, MFAP1, TMEM14A, BBS7, WDR5B, PBDC1, PPID, ZNF879, HPF1, DECR1, ZBED8, ARL14EP, OSTC, CCDC110, TIMMDC1, CLDND1, ZCCHC10, PRIMPOL, ARL6, ZNF830,
ZNF14, ZNF836, DCUN1D4, AFG1L, ATPSCKMT, HELQ, BRK1, GET1, TCAIM, COX7C, TTC33, PDHB, TRNT1, ATF1, MRPL50, TCEAL8, NCK1, AGBL3, ZNF22, ZNF184, ZNF404, CREB1, THOC7, C1GALT1C1, NIPSNAP3A,
RBM7, NDUFS4, DBI, TTLL1, NMD3, SREK1IP1, MED31, ACTR10, FIS1, POLR2K, RP11-463D19.2, ARMC8, PSMC6, MAT2B, ELOVL4, MMADHC, SUCLA2, TPRKB, RNF2, MRPS33, RAMAC, RNF146, ANAPC10, NDUFB3, C3orf38,
SRFBP1, MRPS16P3, SDF2, NSUN3, TMEM267, COMMD10, MEF2AP1, MRPS18C, RIDA, DAD1, SNX16, ASF1A, HIBCH, CDADC1, DUSP19, SLC35B3, RSRC1, YAE1, NDUFA6, SUCLG1, KATNA1, GTF2E2, SNX6, RP1-85D24.4, IGHVIII-67-3,
DRG1, RPL31, RP11-541G7.4, GTF2H5, GU182357.5, APTX, OSGEPL1, C8orf76, PRPF18, CAAP1, NUDT2, KSR1P1, METTL4, TBPL1, BET1, TPI1P2, TCEAL9, RP11-118E9.1, HDHD2, CENPQ, RP11-108F14.1, SWI5, COMMD1, RP11-109F19.1, NOAZFP,
NDUFB4P7, MKKS, ZMAT2, RBBP4P6, TADA1, RAB9AP2, PLRG1, RLIG1, COQ5, RAB9AP5, EAF2, OXNAD1, ARMCX3, TTC1, STRBP, SPOP, IGHVII-33-1, CFAP53, TAF11, PDCL3, IGHVIII-26-1, DYNLT1, ZNF727, ABC12-47043100G14.2, AC004866.1,
AC005042.1, AC006499.9, AC007322.5, AC008622.1, AC008641.1, AC010518.2, AC010518.3, AC011380.1, AC012363.1, AC016734.1, AC018902.1, AC022210.1, AC026449.1, AC055866.1, AC063956.1, AC063956.2, AC069499.1, AC073130.2, AC087499.8, AC087651.1, AC091304.1, AC104581.1, AC105009.1, AC126407.1, AC127391.3,
AF196972.10, AL049872.1, AL133475.1, AL138751.1, AL158839.1, AL162426.1, AL356135.1, AP001888.1, CH17-184J24.2, CH17-184J24.3, CH17-184J24.4, CH17-184J24.5, CH17-220P3.1, CH17-220P3.2, CH17-220P3.3, CR759815.1, CR847794.1, CT476828.1, CT476828.10, CT476828.12, CT476828.13, CT476828.14, CT476828.15, CT476828.16, CT476828.17,
CT476828.18, CT476828.19, CT476828.2, CT476828.23, CT476828.24, CT476828.25, CT476828.3, CT476828.4, CT476828.6, CT476828.7, CT476828.8, CT476828.9, CTD-2031P19.4, CTD-3216D2.4, DUX4L1, DUX4L2, DUX4L3, DUX4L5, DUX4L6, DUX4L7, FABP5P13, GPM6BP1, GPM6BP2, GS1-309P15.3, GU182339.12
